protein de-ADP-ribosylation
Mus musculus, Gene Ontology annotations

The process of removing one or more ADP-ribose residues from a protein.

Identifier: GO:0051725
Synonyms: poly(ADP-ribose) removal from protein; protein amino acid de-ADP-ribosylation; protein poly(ADP-ribose) catabolic process; protein poly(ADP-ribose) catabolism; protein poly(ADP-ribose) degradation; protein poly(ADP-ribose) hydrolysis
Parent terms: is a protein modification process
Child terms with annotated genes: peptidyl-serine ADP-deribosylation (1); peptidyl-glutamate ADP-deribosylation (3)
Aspect: biological process
Evidence codes: IBA biological aspect of ancestor; IEA electronic annotation; ISO sequence orthology; ISS sequence or structural similarity

Genes annotated directly (5):
- Adprh (ADP-ribosylarginine hydrolase): involved in, IEA; ISS; IBA; ISO
- Adprhl1 (ADP-ribosylhydrolase like 1): involved in, IEA
- Macrod1 (mono-ADP ribosylhydrolase 1): involved in, ISS; IEA; ISO
- Macrod2 (mono-ADP ribosylhydrolase 2): involved in, ISS; IEA; ISO
- Oard1 (O-acyl-ADP-ribose deacylase 1): involved in, ISS; IEA; ISO

Further genes annotated to more specific terms (1):
- Adprs (ADP-ribosylserine hydrolase)
